Relations of Homo sapiens SPEG in curated interaction databases, through Pathway Commons

SPEG interacts with APP (BioGRID) [PMID 21832049]; ATF2 (BIND) [PMID 15546613]; ATG16L1 (BioGRID) [PMID 37689310]; CTNNB1 (BIND) [PMID 15735679]; E2F1 (BIND) [PMID 11799067, 15619620]; E2F3 (BIND) [PMID 11799067]; E2F4 (BIND) [PMID 11799067, 15525513, 15782160]; ERO1A (HPRD) [PMID 11847130]; ERO1B (HPRD) [PMID 11847130]; ESR1 (BIND) [PMID 15345050]; FLI1 (BIND) [PMID 16007217]; FOXO3 (BIND) [PMID 15688014]; FZR1 (BioGRID) [PMID 33306668]; GNB2 (BioGRID) [PMID 37689310]; HIF1A (BIND) [PMID 15780936]; HSF2BP (IntAct/BioGRID) [PMID 32296183]; ITPR1 (HPRD) [PMID 15652484]; JUN (BIND) [PMID 15546613]; MBD1 (BIND) [PMID 14633992]; MBD2 (BIND) [PMID 14633992]; MBD3 (BIND) [PMID 14633992]; MECP2 (BIND) [PMID 14633992]; MEOX2 (BioGRID) [PMID 32296183]; MYC (BIND/IntAct/BioGRID) [PMID 15780936, 21150319]; PICK1 (IntAct/BioGRID) [PMID 32296183].
SPEG interacts with POLR2A (BIND) [PMID 15899964]; PRMT1 (IntAct/BioGRID) [PMID 25416956, 32296183]; RBL2 (BIND) [PMID 15525513]; SP1 (BIND) [PMID 15780936]; TAF1 (BIND) [PMID 15899964, 15988478]; TOP3B (BioGRID) [PMID 35748872]; TP53 (BIND) [PMID 15780936, 16009130]; VAPB (IntAct/BioGRID) [PMID 28514442, 33961781]; YWHAB (IntAct/BioGRID) [PMID 28514442, 33961781]; YWHAG (IntAct/BioGRID) [PMID 28514442, 33961781]; YWHAH (IntAct/BioGRID) [PMID 28514442, 33961781]; YWHAQ (IntAct/BioGRID) [PMID 23444366, 28514442, 33961781]; YWHAZ (IntAct/BioGRID) [PMID 28514442, 33961781].